Transcription factor: HMG20A (high mobility group 20A)
Species: Homo sapiens
Database: ChEA3 tissue library, muscle
Content: genes co-expressed with the factor in samples of this tissue

Co-expressed genes (300):
RAVER2 HSF2 CRKL RPRD1B PCMTD2 ANKRD46 RPRD1A CCDC117 TADA1 PPP1CC STARD7 XK CA8 PALD1 PHF10 TMLHE LRPPRC BCL7A PRUNE1 PDIK1L DACH1 AGTPBP1 GNPAT SERBP1 RCHY1
MYLIP AMOT P2RY1 TARS2 RRAGD CLPX CTCF ZNF24 PCCB PIP4K2B MRS2 PPP1R3B KLHDC3 COX15 DHTKD1 DLAT PANK1 UCHL5 KLHL23 AGL E2F6 ANGEL1 UQCRC2 MVB12B TOMM70
ATPAF1 SRL ABCB7 UNG NTPCR APPL1 COQ7 USP30 RMND5A LYSMD1 FXR1 NARS2 TRAP1 PWWP3B PM20D2 CNBP CS CEBPG POLR2D VBP1 ALDH5A1 LGALSL MRPL30 NAA30 NAA50
HSDL2 NDUFS1 VAPB RAB4A BZW2 GPBP1 PRKAR2A MRPS27 PTGR3 SMIM13 DIS3L FBXO45 RPA2 ZBTB18 LRRC39 SRRD PPP6C HTATSF1 NNT CNNM4 UBA2 RNF144A PIK3C2B ENPP4 KLHDC10
UBE2G1 STAU2 BTBD1 ABCB10 SHISA8 H2AZ2 PRKAB2 AP1S2 RHOT1 ATE1 FAF1 APOBEC2 HDHD5 NKAIN2 FBXO3 EIF3L TMEM38B EXOC6 ZNF204P CAMK2A E2F8 AXIN2 TMEM164 FAM217B DLD
FOXJ3 GPD1L FBXO21 NEU3 THAP9 RBM24 PDHX FAM47E-STBD1 OSBP CASQ1 IREB2 FSD2 BCOR SATB1 PPP2R3A LDB3 KANSL2 SHMT1 UBB TM6SF1 VDAC3 AGO4 PLCL1 PRKCQ ENSA
PKIA HADH SLC25A12 HOMER1 FECH MAP2K4 ZNF689 NIPSNAP2 ANAPC16 COPS4 GRSF1 HJV C22orf39 MID2 ATP5MC2 CDKN1B TMEM38A TRAK1 TLCD4 HBS1L GUF1 KBTBD2 ADCY1 RPP14 FAN1
TCAIM LYPLA1 FBXL17 ALKBH5 LANCL1 MYL1 MLF1 KAT2B RBL1 SFXN4 CA3 KBTBD12 ATP5F1A CFL2 AKAP1 TSPAN7 COX10 ITGB6 GPHN MTNAP1 OSBPL11 NUDCD3 SUCLA2 PRDX3 CIPC
SFMBT1 STOX1 THAP12 GEMIN5 RP11-766F14.2 MAP6D1 EPM2A ANK1 KCNK9 CHCHD3 BTRC GIMAP6 ZNF853 TMEM65 MED14 RCSD1 FUNDC2 TAPT1 ETFA RPUSD3 RPA1 KLHL41 PLA2G12A COPS3 ATP2A2
IMMT RET SIRT5 NR3C2 IDH3B TKTL1 NT5C3A AMIGO1 C5orf22 PDCD2L FAM220A LNX2 MYOM2 MYBPC1 QRSL1 MIEF2 NIPSNAP3B SLC25A4 SGCG NUP133 AMER1 IDH2 GPN3 MYOM1 CECR2
UBL4A CUL2 EPB41 KPNA3 CPEB3 ST13 MTX2 TXLNB NMNAT3 GPBP1L1 LMOD2 RAB9B ZYG11B ACVR2B SMPX ZNF768 NUCKS1 SLC9A2 ASB14 CASD1 TRMT1L CLCN4 VDAC2 TMEM170B CA2
SLC37A4 ASB11 C11orf71 PLAAT1 CAB39 DRG1 SPX SETD3 LTAP1 PLCL2 SDHA AKAP7 CLASP2 PARP2 RAB10 TESK2 SMYD1 MRPS16 KIAA0232 RDX FBXO40 PAK1 PEX19 REV1 BCL6B
